# Cellular response to hypoxia

Organism: Homo sapiens
Source: Harmonizome dataset Reactome Pathways
Set type: pathway
Association: protein-pathway associations from curated pathways
Measurement: association by literature curation

Any process that results in a change in state or activity of a cell (in terms of movement, secretion, enzyme production, gene expression, etc.) as a result of a stimulus indicating lowered oxygen tension. Hypoxia, defined as a decline in O2 levels below normoxic levels of 20.8 - 20.95%, results in metabolic adaptation at both the cellular and organismal level. (Gene Ontology, GO_0071456)

Genes (25):
ARNT, CA9, CREBBP, CUL2, EGLN1, EGLN2, EGLN3, ELOB, ELOC, EP300, EPAS1, EPO, HIF1A, HIF1AN, HIF3A, RBX1, RPS27A, UBA52, UBB, UBC, UBE2D1, UBE2D2, UBE2D3, VEGFA, VHL

Link: http://www.reactome.org/PathwayBrowser/#/R-HSA-2262749
